Relations of Homo sapiens ALG10 in curated interaction databases, through Pathway Commons

ALG10 interacts with AGTR1 (BioGRID) [PMID 26186194]; ASGR2 (BioGRID) [PMID 26186194]; ATP2A1 (BioGRID) [PMID 33961781]; ATP2B2 (IntAct/BioGRID) [PMID 28514442, 33961781]; ATP5PF (BioGRID) [PMID 33961781]; AVPR2 (BioGRID) [PMID 33961781]; B4GAT1 (IntAct/BioGRID) [PMID 28514442, 33961781]; C5AR1 (BioGRID) [PMID 33961781]; CANX (BioGRID) [PMID 35271311]; CCR6 (BioGRID) [PMID 33961781]; CD79A (IntAct/BioGRID) [PMID 32296183]; CMTM5 (BioGRID) [PMID 33961781]; CRELD1 (BioGRID) [PMID 33961781]; CXCR4 (BioGRID) [PMID 33961781]; DPEP1 (IntAct/BioGRID) [PMID 28514442, 33961781]; ERGIC3 (IntAct/BioGRID) [PMID 32296183]; FBLN1 (IntAct/BioGRID) [PMID 32296183]; FNDC4 (BioGRID) [PMID 26186194]; FPR2 (IntAct/BioGRID) [PMID 28514442, 33961781]; GCGR (BioGRID) [PMID 33961781]; GPR12 (BioGRID) [PMID 33961781]; GPR17 (BioGRID) [PMID 33961781]; GPR52 (BioGRID) [PMID 26186194]; HERPUD2 (IntAct/BioGRID) [PMID 32296183]; HTR2C (IntAct/BioGRID) [PMID 28514442, 33961781].
ALG10 interacts with HTR3C (BioGRID) [PMID 26186194]; LPAR1 (IntAct/BioGRID) [PMID 26186194, 28514442]; LPAR6 (BioGRID) [PMID 26186194]; NIPAL1 (BioGRID) [PMID 33961781]; P2RY12 (BioGRID) [PMID 26186194]; POMK (BioGRID) [PMID 26186194]; PTH1R (IntAct/BioGRID) [PMID 26186194, 28514442]; SERP2 (IntAct/BioGRID) [PMID 32296183]; SHISAL1 (IntAct/BioGRID) [PMID 32296183]; SLC22A4 (BioGRID) [PMID 33961781]; SLC22A9 (IntAct/BioGRID) [PMID 28514442, 33961781]; SLC39A4 (IntAct/BioGRID) [PMID 26186194, 28514442, 33961781]; SPPL2B (IntAct/BioGRID) [PMID 28514442, 33961781]; TSPAN15 (BioGRID) [PMID 33961781]; TTYH1 (BioGRID) [PMID 33961781]; UPK1A (IntAct/BioGRID) [PMID 28514442]; VIPR2 (IntAct/BioGRID) [PMID 28514442, 33961781]; VSIG1 (IntAct/BioGRID) [PMID 28514442, 33961781]; YIPF3 (IntAct/BioGRID) [PMID 28514442, 33961781].